broad specificity neutral L-amino acid:basic L-amino acid antiporter activity
Mus musculus, Gene Ontology annotations

Enables the transfer of a solute or solutes from one side of a membrane to the other according to the reaction: basic L-amino acid(in) + neutral L-amino acid(out) = basic L-amino acid(in) + neutral L-amino acid(out).

Identifier: GO:0180009
Synonyms: neutral L-amino acid:cationic L-amino acid antiporter activity; neutral L-amino acid:dibasic L-amino acid antiporter activity; neutral L-amino acid:positively-charged polar L-amino acid antiporter activity
Parent terms: is a basic amino acid transmembrane transporter activity; is a neutral L-amino acid transmembrane transporter activity; is a antiporter activity
Aspect: molecular function
Evidence codes: IEA electronic annotation; ISO sequence orthology; ISS sequence or structural similarity

Genes annotated directly (1):
- Slc7a9 (solute carrier family 7 (cationic amino acid transporter, y+ system), member 9): enables, ISS; IEA; ISO
